Organism: Bos taurus
Source: Gene Ontology annotations
Aspect: cellular component
Evidence codes: IBA biological aspect of ancestor; IEA electronic annotation

Genes annotated directly (4):
- PDZD7 (PDZ domain containing 7): part of, IEA
- USH1C (USH1 protein network component harmonin): part of, IBA
- WHRN (whirlin): part of, IBA
- USH2A (usherin): part of, IEA

GO term: stereocilia ankle link complex
A complex of proteins that connect growing stereocilia in developing cochlear hair cells, composed of Vlgr1, usherin, vezatin, and whirlin.
Identifier: GO:0002142
Parent terms: is a protein-containing complex; part of stereocilia ankle link
